# Vitamin B12-unresponsive methylmalonic acidemia type mut- ORPHA:79312

Organism: Homo sapiens
Source: Enrichr library Orphanet Augmented 2021
Set type: genes associated with a disease
Resource: http://www.orphadata.org/

Genes (101):
- ABCD3 (ATP binding cassette subfamily D member 3)
- ACADM (acyl-CoA dehydrogenase medium chain)
- ACAT1 (acetyl-CoA acetyltransferase 1)
- ACBD5 (acyl-CoA binding domain containing 5)
- ADH5 (alcohol dehydrogenase 5 (class III), chi polypeptide)
- AGL (amylo-alpha-1,6-glucosidase and 4-alpha-glucanotransferase)
- ALDH9A1 (aldehyde dehydrogenase 9 family member A1)
- AMACR (alpha-methylacyl-CoA racemase)
- ARL1 (ARF like GTPase 1)
- ATAD1 (ATPase family AAA domain containing 1)
- BBS10 (Bardet-Biedl syndrome 10)
- BCKDHB (branched chain keto acid dehydrogenase E1 subunit beta)
- BDH2 (3-hydroxybutyrate dehydrogenase 2)
- CANX (calnexin)
- CCDC25 (coiled-coil domain containing 25)
- CCDC47 (coiled-coil domain containing 47)
- CLDN12 (claudin 12)
- CMAS (cytidine monophosphate N-acetylneuraminic acid synthetase)
- CNIH1 (cornichon family member 1)
- COPB1 (coat protein complex I subunit beta 1)
- DDX1 (DEAD-box helicase 1)
- DLAT (dihydrolipoamide S-acetyltransferase)
- DLD (dihydrolipoamide dehydrogenase)
- DYNC1I2 (dynein cytoplasmic 1 intermediate chain 2)
- ELMOD2 (ELMO domain containing 2)
- EMC2 (ER membrane protein complex subunit 2)
- ERLEC1 (endoplasmic reticulum lectin 1)
- ESD (esterase D)
- ETFDH (electron transfer flavoprotein dehydrogenase)
- FH (fumarate hydratase)
- GFM2 (GTP dependent ribosome recycling factor mitochondrial GFM2)
- GHITM (growth hormone inducible transmembrane protein)
- GLO1 (glyoxalase I)
- GLUD1 (glutamate dehydrogenase 1)
- GOLGA5 (golgin A5)
- GOT1 (glutamic-oxaloacetic transaminase 1)
- HADH (hydroxyacyl-CoA dehydrogenase)
- HADHA (hydroxyacyl-CoA dehydrogenase trifunctional multienzyme complex subunit alpha)
- HADHB (hydroxyacyl-CoA dehydrogenase trifunctional multienzyme complex subunit beta)
- HIBADH (3-hydroxyisobutyrate dehydrogenase)
- HIGD1A (HIG1 hypoxia inducible domain family member 1A)
- HSD17B4 (hydroxysteroid 17-beta dehydrogenase 4)
- HSDL2 (hydroxysteroid dehydrogenase like 2)
- IARS2 (isoleucyl-tRNA synthetase 2, mitochondrial)
- IBTK (inhibitor of Bruton tyrosine kinase)
- ITFG1 (integrin alpha FG-GAP repeat containing 1)
- LANCL1 (LanC like glutathione S-transferase 1)
- LMAN1 (lectin, mannose binding 1)
- LMBRD2 (LMBR1 domain containing 2)
- MANEA (mannosidase endo-alpha)
- MDH1 (malate dehydrogenase 1)
- MMUT (methylmalonyl-CoA mutase)
- MOCS2 (molybdenum cofactor synthesis 2)
- MRPL19 (mitochondrial ribosomal protein L19)
- MRPL35 (mitochondrial ribosomal protein L35)
- MRPS35 (mitochondrial ribosomal protein S35)
- MTCH2 (mitochondrial carrier 2)
- MTX2 (metaxin 2)
- NADK2 (NAD kinase 2, mitochondrial)
- NARS1 (asparaginyl-tRNA synthetase 1)
- NDFIP2 (Nedd4 family interacting protein 2)
- NDUFS1 (NADH:ubiquinone oxidoreductase core subunit S1)
- NUDT12 (nudix hydrolase 12)
- OCIAD1 (OCIA domain containing 1)
- OSBP (oxysterol binding protein)
- PAIP1 (poly(A) binding protein interacting protein 1)
- PCYOX1 (prenylcysteine oxidase 1)
- PEBP1 (phosphatidylethanolamine binding protein 1)
- PEX19 (peroxisomal biogenesis factor 19)
- PEX3 (peroxisomal biogenesis factor 3)
- PGRMC2 (progesterone receptor membrane component 2)
- PHYH (phytanoyl-CoA 2-hydroxylase)
- PIGK (phosphatidylinositol glycan anchor biosynthesis class K)
- PLRG1 (pleiotropic regulator 1)
- PRDX3 (peroxiredoxin 3)
- PSMC2 (proteasome 26S subunit, ATPase 2)
- RAB2A (RAB2A, member RAS oncogene family)
- RIDA (reactive intermediate imine deaminase A)
- SC5D (sterol-C5-desaturase)
- SCARB2 (scavenger receptor class B member 2)
- SCOC (short coiled-coil protein)
- SCP2 (sterol carrier protein 2)
- SLC25A46 (solute carrier family 25 member 46)
- SLC30A9 (solute carrier family 30 member 9)
- SNX4 (sorting nexin 4)
- SRP54 (signal recognition particle 54)
- ST13 (ST13 Hsp70 interacting protein)
- SUCLA2 (succinate-CoA ligase ADP-forming subunit beta)
- SUCLG1 (succinate-CoA ligase GDP/ADP-forming subunit alpha)
- TCAIM (T cell activation inhibitor, mitochondrial)
- TM9SF2 (transmembrane 9 superfamily member 2)
- TM9SF3 (transmembrane 9 superfamily member 3)
- TMED10 (transmembrane p24 trafficking protein 10)
- TMED7 (transmembrane p24 trafficking protein 7)
- TOMM70 (translocase of outer mitochondrial membrane 70)
- TRUB1 (TruB pseudouridine synthase family member 1)
- UBA5 (ubiquitin like modifier activating enzyme 5)
- UFL1 (UFM1 specific ligase 1)
- UFSP2 (UFM1 specific peptidase 2)
- UQCRC2 (ubiquinol-cytochrome c reductase core protein 2)
- USO1 (USO1 vesicle transport factor)
